Organism: Homo sapiens
Source: Enrichr library GWAS Catalog 2025
Set type: genes mapped to variants associated with a trait
Resource: https://www.ebi.ac.uk/gwas

Genes (179):
ANXA3, FGFR2, LITAF, RPL31, NECTIN2, CALD1, RWDD2B, CYP26A1, CDH6, PKN3, TP53INP1, SOX17, MIF, RASIP1, PIWIL3, TENM4, KLHDC7A, NR1H4, HNF1B, FUT6, GCKR, SEMA4B, SIPA1L3, FAM227B, ATP8B1,
CD276, DSCAM, MLXIPL, EXOC3L4, DENND2D, STAG1, MYCT1, PTTG1IP, S1PR2, MYO1B, PBRM1, CHEK2, KRAS, NFIB, NEDD4L, RSPO3, MLIP, TOP1, L3MBTL3, FCHO1, EHF, COBLL1, SERTAD2, CNOT4, COLEC11,
PKLR, CATSPER2, SOX7, IKZF3, HNF1A, AAMP, ADH1B, SOX9, CEPT1, ZNF747, RREB1, CYP2W1, IFT80, FAF1, EPHA2, PALM3, HNF4G, SEC16B, ARHGEF19, C3, ITGA1, ABCC2, RORA, GYS2, HSPA12B,
HGFAC, DDT, GUCD1, EFNA1, TM4SF4, SLBP, CYP7A1, DMTN, TBX3, MICAL3, PARD3, BICC1, ACTG1, COX6A1, UBR1, ILRUN, LRRC75B, RHPN2, CCDC97, DDRGK1, DPM3, PKN2, KYAT3, NAT2, FST,
ZMIZ2, COL4A1, AHNAK, JOSD1, SPATA31H1, CENPW, EPHA1, SLC2A2, DYNLRB2, TRIB1, SLC39A8, SENP8, FCRLA, RORC, PGAP6, PPP2R3A, DHRS9, DLG5, SLCO1B3, SEMA6D, CYFIP2, EPM2AIP1, SLC22A1, NFKBIB, NBEAL2,
CUX2, CPLANE2, COA8, FRAT2, GGT1, KALRN, FUT2, GSTT4, ENAH, ICAM1, CYP2C18, EVA1C, IQGAP2, BPTF, METAP2, PMFBP1, EFHD1, LIPC, KDF1, UGT2B15, PPARG, POC1B-GALNT4, SBNO1, SIGLEC1, FGF1,
SERPINA1, TP53BP2, SALL1, TNPO1, PRMT6, TENM2, THADA, CNKSR3, GSTT2B, SSH1, MMP15, COLEC10, CAMK2G, USP3, ABO, ZNF827, NRBF2, DNAJC16, ASAP3, BICRA, GLIS3, DDTL, GSTT1, GGTLC2, FOXN2,
PROX1, STAT4, TMPRSS2, EFNA5

Set: LIVER ENZYME LEVELS (GAMMA-GLUTAMYL TRANSFERASE)
